microRNA set: RASA1
Species: Homo sapiens
Database: miEAA, NPInter precursor

microRNAs (2):
- hsa-mir-26a-1
- hsa-mir-30c-1
